Disease: pigmented paravenous chorioretinal atrophy
Species: Xenopus tropicalis
Database: Alliance of Genome Resources disease annotations
Description: An eye disease characterized by the presence of bone corpuscle pigmentation in a paravenous distribution in the ocular fundus that has material basis in heterozygous mutation in the CRB1 gene on chromosome 1q31.3.
Identifier: DOID:0111541
Synonyms: PIGMENTED PARAVENOUS RETINOCHOROIDAL ATROPHY; PPCRA; PPRCA
Parent terms: is a autosomal dominant disease; is a retinal degeneration; is a Hereditary Eye Diseases
Evidence codes: IEA electronic annotation

Associated genes (1):
- crb1 (crumbs 1, cell polarity complex component): implicated via orthology, IEA based on CRB1 (Hsa)
